Organism: Homo sapiens
Source: Harmonizome
Statements describing functions of genes distilled from biomedical publications

## factorreceptor
Genes: CBLC, EGFR, MCAM, PDGFRB

## hormoneigf
Genes: GH1, IGF1

## dermatitislike
Genes: CASP8, TRPV1

## csrcegfrpi3kakt
Genes: MMP9, PRKCA, TNFRSF1A, TRAF2

## csn1
Genes: COPS5, GPS1, SENP8

## handful
Genes: KIT, ZNF804A

## forkheadbox
Genes: DISC1, FOXA1, FOXP2, GATA3, MKI67

## fatbmi
Genes: COMT, HTR2A, HTR2C

## arthritisspecific
Genes: HLA-B, HLA-C

## cdca3
Genes: CDCA3, CTDSP1, HOXB3

## cslbinding
Genes: NOTCH1, RBPJ

## egfrp0003
Genes: EGFR, LYN, PAX4, PCSK1

## factor1cxcr4
Genes: CXCL12, CXCR4

## cdx2driven
Genes: CDX2, KLF4, PPARG

## egfrerbb2
Genes: EGFR, ERBB2, THBS1

## csnp
Genes: ABCA3, CACNA1H

## cul7fbxw8
Genes: CUL7, FBXW8, MAP4K1

## dpb10401
Genes: HLA-DPB1, HLA-DRB1, TRB

## moderatestrong
Genes: CA9, EZR, HIF1A, SLC2A1

## cdc42signaling
A series of molecular signals within the cell that are mediated by the Cdc42 protein switching to a GTP-bound active state. (Gene Ontology, GO_0032488)
Genes: CDC42, YES1

## egfrtyrosine
Genes: BIRC5, EGFR, FGF2, FGFR1, KRAS

## b1517
Genes: HLA-DQB1, HLA-DRB1

## lbpcd14
Genes: CD14, LBP, SFTPA1

## egfrexpressing
Genes: ABCG2, EGFR, EPHA2, HBEGF, TNFSF10

## transcript1
Genes: H19, HOTAIR, MALAT1, PMAIP1

## agat
Genes: GATM, RS1, SLC6A8, SUMO4

## cdc37p50
Genes: CDC37, HSP90AA1, STK11

## agitation
Genes: APOE, B2M, SLC6A3, SLC6A4

## carrieraminoimidazole
Genes: ATIC, SLC19A1, TYMS

## phosphateregulating
Genes: ALPL, FGF23, MEPE, PHEX


Collection: GeneRIF Biological Term Annotations
